microRNA set: GO0032729 positive regulation of interferon gamma production
Species: Mus musculus
Database: miEAA, miRWalk GO mature

microRNAs (11):
mmu-let-7e mmu-let-7e-5p mmu-miR-122-5p mmu-miR-125b-5p mmu-miR-1a-3p mmu-miR-22-3p mmu-miR-24-3p mmu-miR-298-5p mmu-miR-351-5p mmu-miR-425-5p mmu-mir-483
